Il1rn
Mus musculus, miEAA, miRTarBase mature

microRNAs (4):
mmu-miR-125b-5p, mmu-miR-351-5p, mmu-miR-125a-5p, mmu-miR-670-5p
